ZNF83 (zinc finger protein 83)
Homo sapiens, ChEA3, Enrichr query co-occurrence library

Content: the 300 genes that most often appear with the factor in gene lists submitted for enrichment analysis

Co-occurring genes (298):
NCOA3, ZNF91, EGR1, PXDN, PNISR, WSB1, AHSA2P, RSRP1, COLEC11, LUC7L3, HOOK2, TXNIP, ANXA1, BHLHE40, CTDSP2, N4BP2L2, FOS, THBS1, SGK1, OGT, LRIG1, CREBRF, NKTR, TP53INP1, CHD9,
CXCL10, PDPK1, DST, PIGU, ADD3, DDR2, CLK4, ZNF160, CYP1B1, ZNF302, ZNF117, VCAN, GOLGA8A, CALD1, DDX17, SMIM29, ZNF266, CSAD, TCF7L2, TTC14, DMTF1, MALAT1, HHAT, MCM2, KLF6,
TPM1, ITM2C, SERPINB8, PLCB4, MBNL2, SAMD9, RGS2, CCN2, JMJD1C, ATM, ZBTB20, DPYSL2, IL6ST, ZNF493, SLC38A1, BCL6, CFLAR, AHNAK, RORA, DDIT4, GOLGA8B, PCMTD1, PIK3R1, KTN1, MLF2,
ZSCAN18, ZNF43, ARID5B, LCOR, ZMAT1, AURKB, CYBRD1, GNPDA1, SENP7, ABCA1, POLR1G, IRS2, IFI44L, HNRNPU, BAZ2B, OXR1, NEAT1, TRAF3, JUN, FGFR1, RESF1, AKAP9, LPP, KLHL24, DUSP12,
PDE4DIP, ZNF529, ZNF577, ITGA6, FN1, HOOK1, ZNF320, ZNF611, EFHC1, SRSF11, RBM6, ANKRD10, TSC22D3, MBNL1, ZNF600, BTG2, PRNP, LMO7, ZNF415, CDKN1A, BRWD1, GPNMB, MTUS1, ZNF331, VIM,
CCND1, NDRG1, ZNF268, ID3, CPA4, LPAR1, SLC2A3, IGFBP3, NFKBIZ, IFI6, CCN1, RBM5, ANKRD36, SPARC, LYST, KCTD12, TIMP2, ATRX, PNN, ALCAM, AKR1C3, NR3C1, BCLAF1, HECA, PRKCSH,
NFIB, TNFAIP3, XAF1, STAT1, ZNF260, ACSL1, PGF, ZNF528, ZNF700, IFI44, LIMCH1, NLRP4, CEBPD, ANKRD12, CD44, TNS1, ITPRID2, FAT1, ARRDC3, SOX4, NIBAN1, IFIT1, PLPPR3, PCDHB16, RETREG1,
SVIL, MAN1A1, ABCB1, KRCC1, ARRDC4, RHOB, CCDC14, MAP4K5, AKAP12, MYC, BBX, CBLB, VEGFA, YPEL5, ZNF226, ANKRD36B, GLS2, CREB5, SYTL2, EFNA2, DLEC1, TUBB6, METAP2, MAP1B, ETS1,
ZFP36L1, SSBP2, DAB2, LIMA1, TMT1A, ZNF292, PLOD2, SERINC1, FYN, ARGLU1, VPS13C, DPYSL3, RB1CC1, PHIP, BTG1, GBP2, TPM2, ZNF701, LIFR, GADD45B, HBP1, MAP3K8, KLF4, FADS1, ERBIN,
PLK2, SYNE2, PPP1R15A, PKN1, ADM, CPE, H2AC6, DUSP5, EEA1, RHOBTB3, SREK1, JAK2, CXCL8, PLPP3, SLC7A5, COL1A1, SERPINE2, CCNG2, ANXA2, CITED2, HIF1A, MYOF, COL5A1, RUFY3, CAPRIN2,
CREBZF, SORBS2, LGALS3BP, OSER1, ACTA2, NREP, GDF15, SLC40A1, BCAT1, TIMP1, CSTB, ZEB1, CEMIP2, ZNF28, PTP4A3, ID1, SDCBP, PALLD, SESN3, NAMPT, ABLIM1, IFITM1, CFH, PPP1R12A, EGFR,
SELENOP, CADPS2, BIRC3, TOB1, IFRD1, SLC22A5, CTSB, MYLK, RNF213, ZNF468, IVNS1ABP, CNTN1, IL7R, TUBA1A, PRKACB, DHRS3, AKAP13, UTRN, ARHGAP5, ARID4A, CLU, BNIP3L, GOLGB1
